GOBP_10_FORMYLTETRAHYDROFOLATE_METABOLIC_PROCESS
Homo sapiens, MSigDB 2026.2.Hs, GO biological process

10-formyltetrahydrofolate metabolic process

Exact source: GO:0009256

Members (5):
- AASDHPPT (aminoadipate-semialdehyde dehydrogenase-phosphopantetheinyl transferase)
- ALDH1L1 (aldehyde dehydrogenase 1 family member L1)
- ALDH1L2 (aldehyde dehydrogenase 1 family member L2)
- MTHFD1 (methylenetetrahydrofolate dehydrogenase, cyclohydrolase and formyltetrahydrofolate synthetase 1)
- MTHFD1L (methylenetetrahydrofolate dehydrogenase (NADP+ dependent) 1 like)
